# PC(18:3(6Z,9Z,12Z)/14:0)

Organism: Homo sapiens
Source: Harmonizome dataset HMDB Metabolites of Enzymes
Set type: metabolite
Association: protein-metabolite associations by manual literature curation
Measurement: association by literature curation

Genes (77):
- ABCB4 (ATP binding cassette subfamily B member 4)
- APOA5 (apolipoprotein A5)
- ARFGAP1 (ARF GTPase activating protein 1)
- ATP10A (ATPase phospholipid transporting 10A (putative))
- ATP10B (ATPase phospholipid transporting 10B (putative))
- ATP10D (ATPase phospholipid transporting 10D (putative))
- ATP11A (ATPase phospholipid transporting 11A)
- ATP11B (ATPase phospholipid transporting 11B (putative))
- ATP11C (ATPase phospholipid transporting 11C (ATP11C blood group))
- ATP8A1 (ATPase phospholipid transporting 8A1)
- ATP8A2 (ATPase phospholipid transporting 8A2)
- ATP8B1 (ATPase phospholipid transporting 8B1)
- ATP8B2 (ATPase phospholipid transporting 8B2)
- ATP8B3 (ATPase phospholipid transporting 8B3)
- ATP8B4 (ATPase phospholipid transporting 8B4 (putative))
- ATP9A (ATPase phospholipid transporting 9A)
- BDH1 (3-hydroxybutyrate dehydrogenase 1)
- CEPT1 (choline/ethanolamine phosphotransferase 1)
- CHKA (choline kinase alpha)
- CHPT1 (choline phosphotransferase 1)
- CLC (Charcot-Leyden crystal galectin)
- LCAT (lecithin-cholesterol acyltransferase)
- LPCAT1 (lysophosphatidylcholine acyltransferase 1)
- LPCAT2 (lysophosphatidylcholine acyltransferase 2)
- LPCAT3 (lysophosphatidylcholine acyltransferase 3)
- LRAT (lecithin retinol acyltransferase)
- LYPLA1 (lysophospholipase 1)
- LYPLA2 (lysophospholipase 2)
- MOGAT2 (monoacylglycerol O-acyltransferase 2)
- PCTP (phosphatidylcholine transfer protein)
- PCYT1A (phosphate cytidylyltransferase 1A, choline)
- PCYT1B (phosphate cytidylyltransferase 1B, choline)
- PEBP1 (phosphatidylethanolamine binding protein 1)
- PEBP4 (phosphatidylethanolamine binding protein 4)
- PEMT (phosphatidylethanolamine N-methyltransferase)
- PITPNA (phosphatidylinositol transfer protein alpha)
- PITPNB (phosphatidylinositol transfer protein beta)
- PITPNM1 (phosphatidylinositol transfer protein membrane associated 1)
- PITPNM2 (phosphatidylinositol transfer protein membrane associated 2)
- PITPNM3 (PITPNM family member 3)
- PLA2G10 (phospholipase A2 group X)
- PLA2G12A (phospholipase A2 group XIIA)
- PLA2G12B (phospholipase A2 group XIIB)
- PLA2G15 (phospholipase A2 group XV)
- PLA2G1B (phospholipase A2 group IB)
- PLA2G2A (phospholipase A2 group IIA)
- PLA2G2C (phospholipase A2 group IIC)
- PLA2G2D (phospholipase A2 group IID)
- PLA2G2E (phospholipase A2 group IIE)
- PLA2G2F (phospholipase A2 group IIF)
- PLA2G3 (phospholipase A2 group III)
- PLA2G4A (phospholipase A2 group IVA)
- PLA2G4B (phospholipase A2 group IVB)
- PLA2G4C (phospholipase A2 group IVC)
- PLA2G4D (phospholipase A2 group IVD)
- PLA2G4E (phospholipase A2 group IVE)
- PLA2G4F (phospholipase A2 group IVF)
- PLA2G5 (phospholipase A2 group V)
- PLA2G6 (phospholipase A2 group VI)
- PLB1 (phospholipase B1)
- PLCD3 (phospholipase C delta 3)
- PLD1 (phospholipase D1)
- PLD2 (phospholipase D2)
- PLD3 (phospholipase D family member 3)
- PLD4 (phospholipase D family member 4)
- PLD6 (phospholipase D family member 6)
- PLSCR1 (phospholipid scramblase 1)
- PLSCR2 (phospholipid scramblase 2)
- PLSCR3 (phospholipid scramblase 3)
- PLSCR4 (phospholipid scramblase 4)
- PLSCR5 (phospholipid scramblase family member 5)
- PLTP (phospholipid transfer protein)
- PNPLA6 (patatin like domain 6, lysophospholipase)
- PTDSS1 (phosphatidylserine synthase 1)
- SCGB1A1 (secretoglobin family 1A member 1)
- SGMS1 (sphingomyelin synthase 1)
- SGMS2 (sphingomyelin synthase 2)

Link: http://www.hmdb.ca/metabolites/HMDB08163
